# protein localization to nuclear envelope (GO:0090435)

Organism: Caenorhabditis elegans
Source: WormEnrichr library GO Biological Process AutoRIF Predicted zscore
Set type: genes predicted for the term from their co-expression with genes already linked to it

Genes (200):
act-2, ani-1, apr-1, ari-1.4, athp-1, athp-2, B0205.9, brf-1, C08F8.3, C27D9.1, C49F5.6, C50B6.3, C50E3.5, C50F2.2, cbd-1, cdc-25.1, cdk-1, ced-3, citk-2, cpb-3, cpg-1, crml-1, ctf-4, cup-5, cye-1,
cyk-4, D1044.6, deps-1, dnj-5, dnsn-1, drp-1, drsh-1, dsb-2, dscc-1, dsh-2, dut-1, efl-1, egg-3, emb-5, ergo-1, F14D7.2, F23D12.2, F26G1.1, F31F6.1, F31F6.2, F31F6.3, F33E11.3, F40F8.11, F41G3.6, F46B6.5,
F52B5.2, F56C9.6, gla-3, gld-3, glp-1, gon-14, gon-4, gpd-1, gsox-1, H04D03.2, hat-1, hcf-1, hcp-1, hcp-4, him-1, him-17, hira-1, hpo-40, hrde-1, hsr-9, icp-1, ifet-1, imb-2, imb-3, ints-7,
isw-1, K09E3.7, K12D12.5, kin-4, klc-1, lag-1, lem-3, lex-1, lin-36, lin-54, lotr-1, marc-3, mbtr-1, mcm-10, mcm-2, mcm-3, mcm-4, mcm-6, mcm-7, meg-1, meg-2, meg-3, meg-4, mes-1, mes-4,
mex-1, mex-5, mex-6, mip-2, mlh-1, mre-11, mut-7, nasp-2, nefr-1, nemp-1, nmy-2, nos-1, npp-10, npp-14, npp-21, npp-3, npp-5, npp-6, npp-7, npp-8, npp-9, ntl-2.2, oops-1, orc-1, orc-4,
pash-1, patr-1, pcn-1, pgap-1, pig-1, plk-1, pold-1, pole-1, ppm-1.D, pqn-59, puf-11, puf-5, puf-7, pup-2, R09A8.2, rcor-1, rga-3, rif-1.1, rnr-1, samp-1, sas-1, scc-1, sep-1, sin-3, smc-3,
smc-4, snpc-4, spn-4, spt-16, sqv-5, srgp-1, sumv-1, sun-1, sup-17, sur-2, swsn-2.2, T05F1.2, T07C4.3, T16G12.6, T19B4.5, T24D1.2, tba-1, tbb-1, tbc-2, tbcd-1, tcab-1, tim-1, tlk-1, top-2, trcs-2,
ubq-1, ubr-5, ulp-1, ulp-2, unc-71, usip-1, usp28, W04A8.6, W06B4.1, wago-1, wdr-5.3, wee-1.3, xpo-1, Y106G6H.6, Y119C1A.1, Y24F12A.1, Y43E12A.3, Y48G1C.8, Y77E11A.7, zen-4, zif-1, ztf-20, zwl-1, zyg-12, zyg-9
